Phenotype: resistance to chemicals: decreased (radicicol)
Species: Saccharomyces cerevisiae S288C
Database: Saccharomyces Genome Database phenotype annotations
Parent terms: is a resistance to chemicals: decreased

Genes whose perturbation gives this phenotype (221):
- ACF4: overexpression, systematic mutation set, exacerbates toxicity PMID:27693355
- ACS2: overexpression, systematic mutation set, exacerbates toxicity PMID:27693355
- AFT1: overexpression, systematic mutation set, exacerbates toxicity PMID:27693355
- ALY1: overexpression, systematic mutation set, exacerbates toxicity PMID:27693355
- AMN1: overexpression, systematic mutation set, exacerbates toxicity PMID:27693355
- ARK1: overexpression, systematic mutation set, exacerbates toxicity PMID:27693355
- ASM4: overexpression, systematic mutation set, exacerbates toxicity PMID:27693355
- AZF1: overexpression, systematic mutation set, exacerbates toxicity PMID:27693355
- BAS1 (Bas1p): overexpression, systematic mutation set, exacerbates toxicity PMID:27693355
- BBP1: overexpression, systematic mutation set, exacerbates toxicity PMID:27693355
- BCK2: overexpression, systematic mutation set, exacerbates toxicity PMID:27693355
- BDF1 (chromatin-binding protein BDF1): overexpression, systematic mutation set, exacerbates toxicity PMID:27693355
- BIK1: overexpression, systematic mutation set, exacerbates toxicity PMID:27693355
- BIM1: overexpression, systematic mutation set, exacerbates toxicity PMID:27693355
- BNI4 (Bni4p): overexpression, systematic mutation set, exacerbates toxicity PMID:27693355
- BOI2: overexpression, systematic mutation set, exacerbates toxicity PMID:27693355
- BOR1: overexpression, systematic mutation set, exacerbates toxicity PMID:27693355
- BUD2: overexpression, systematic mutation set, exacerbates toxicity PMID:27693355
- CAT8: overexpression, systematic mutation set, exacerbates toxicity PMID:27693355
- CBF2: overexpression, systematic mutation set, exacerbates toxicity PMID:27693355
- CDC13: overexpression, systematic mutation set, exacerbates toxicity PMID:27693355
- CDC37: null, heterozygous diploid, systematic mutation set PMID:24360837
- CDC6: overexpression, systematic mutation set, exacerbates toxicity PMID:27693355
- CDH1: overexpression, systematic mutation set, exacerbates toxicity PMID:27693355
- CHA1: overexpression, systematic mutation set, exacerbates toxicity PMID:27693355
- CHP1: null, homozygous diploid, systematic mutation set PMID:24360837
- CKA1: null, homozygous diploid, systematic mutation set PMID:24360837
- CKB2: null, homozygous diploid, systematic mutation set PMID:24360837
- CLA4 (serine/threonine protein kinase CLA4): overexpression, systematic mutation set, exacerbates toxicity PMID:27693355
- CLB2: overexpression, systematic mutation set, exacerbates toxicity PMID:27693355
- CLB3: overexpression, systematic mutation set, exacerbates toxicity PMID:27693355
- CLB5: overexpression, systematic mutation set, exacerbates toxicity PMID:27693355
- CLB6: overexpression, systematic mutation set, exacerbates toxicity PMID:27693355
- CLN3: overexpression, systematic mutation set, exacerbates toxicity PMID:27693355
- CQD2: overexpression, systematic mutation set, exacerbates toxicity PMID:27693355
- CRM1: overexpression, systematic mutation set, exacerbates toxicity PMID:27693355
- CSC1: overexpression, systematic mutation set, exacerbates toxicity PMID:27693355
- CTF13: null, heterozygous diploid, systematic mutation set PMID:24360837
- DBF2: null, homozygous diploid, systematic mutation set PMID:24360837
- DMA1: overexpression, systematic mutation set, exacerbates toxicity PMID:27693355
- ECM22 (Ecm22p): overexpression, systematic mutation set, exacerbates toxicity PMID:27693355
- ECM23: overexpression, systematic mutation set, exacerbates toxicity PMID:27693355
- EDE1: null, homozygous diploid, systematic mutation set PMID:24360837
- ERG11: overexpression, systematic mutation set, exacerbates toxicity PMID:27693355
- ERG6: null, classical genetics, 8-fold increase in sensitivity relative to wt PMID:25965669
- ESL2: overexpression, systematic mutation set, exacerbates toxicity PMID:27693355
- FHL1: overexpression, systematic mutation set, exacerbates toxicity PMID:27693355
- FKH1: overexpression, systematic mutation set, exacerbates toxicity PMID:27693355
- FKH2: overexpression, systematic mutation set, exacerbates toxicity PMID:27693355
- FRE1 (ferric/cupric-chelate reductase): overexpression, systematic mutation set, exacerbates toxicity PMID:27693355
- FRE2 (ferric/cupric-chelate reductase): overexpression, systematic mutation set, exacerbates toxicity PMID:27693355
- FRE3: overexpression, systematic mutation set, exacerbates toxicity PMID:27693355
- FRK1: overexpression, systematic mutation set, exacerbates toxicity PMID:27693355
- GAL4: overexpression, systematic mutation set, exacerbates toxicity PMID:27693355
- GIP2: overexpression, systematic mutation set, exacerbates toxicity PMID:27693355
- GIP3: overexpression, systematic mutation set, exacerbates toxicity PMID:27693355
- GIS1: overexpression, systematic mutation set, exacerbates toxicity PMID:27693355
- GRR1: overexpression, systematic mutation set, exacerbates toxicity PMID:27693355
- HAA1: overexpression, systematic mutation set, exacerbates toxicity PMID:27693355
- HEH2: overexpression, systematic mutation set, exacerbates toxicity PMID:27693355
- HEL1: overexpression, systematic mutation set, exacerbates toxicity PMID:27693355
- HMS1: overexpression, systematic mutation set, exacerbates toxicity PMID:27693355
- HOF1: overexpression, systematic mutation set, exacerbates toxicity PMID:27693355
- HPC2: null, homozygous diploid, systematic mutation set PMID:24360837
- HRD1: overexpression, systematic mutation set, exacerbates toxicity PMID:27693355
- HRP1 (Hrp1p): overexpression, systematic mutation set, exacerbates toxicity PMID:27693355
- HSF1: overexpression, systematic mutation set, exacerbates toxicity PMID:27693355
- HSP82: conditional, classical genetics, permissive temperature (25°C) PMID:14622256; reduction of function, classical genetics PMID:32139682; reduction of function, classical genetics PMID:37120429
- HUL5: overexpression, systematic mutation set, exacerbates toxicity PMID:27693355
- ICS2 (Ics2p): overexpression, systematic mutation set, exacerbates toxicity PMID:27693355
- IKS1: overexpression, systematic mutation set, exacerbates toxicity PMID:27693355
- INM1: overexpression, systematic mutation set, exacerbates toxicity PMID:27693355
- KAP123 (karyopherin KAP123): overexpression, systematic mutation set, exacerbates toxicity PMID:27693355
- KAP95: overexpression, systematic mutation set, exacerbates toxicity PMID:27693355
- KAR1: overexpression, systematic mutation set, exacerbates toxicity PMID:27693355
- KIP1: overexpression, systematic mutation set, exacerbates toxicity PMID:27693355
- KIP2: overexpression, systematic mutation set, exacerbates toxicity PMID:27693355
- KIP3 (tubulin-dependent ATPase KIP3): overexpression, systematic mutation set, exacerbates toxicity PMID:27693355
- MCD4: overexpression, systematic mutation set, exacerbates toxicity PMID:27693355
- MDL1: overexpression, systematic mutation set, exacerbates toxicity PMID:27693355
- MFT1: null, homozygous diploid, systematic mutation set PMID:24360837
- MHP1: overexpression, systematic mutation set, exacerbates toxicity PMID:27693355
- MME1: overexpression, systematic mutation set, exacerbates toxicity PMID:27693355
- MNL2: overexpression, systematic mutation set, exacerbates toxicity PMID:27693355
- MOT3: overexpression, systematic mutation set, exacerbates toxicity PMID:27693355
- MRN1: overexpression, systematic mutation set, exacerbates toxicity PMID:27693355
- MRX16: overexpression, systematic mutation set, exacerbates toxicity PMID:27693355
- MSN1: overexpression, systematic mutation set, exacerbates toxicity PMID:27693355
- MUK1: overexpression, systematic mutation set, exacerbates toxicity PMID:27693355
- MYO2: overexpression, systematic mutation set, exacerbates toxicity PMID:27693355
- NAM8: overexpression, systematic mutation set, exacerbates toxicity PMID:27693355
- NDC1: overexpression, systematic mutation set, exacerbates toxicity PMID:27693355
- NDD1: overexpression, systematic mutation set, exacerbates toxicity PMID:27693355
- NDJ1: overexpression, systematic mutation set, exacerbates toxicity PMID:27693355
- NDT80: overexpression, systematic mutation set, exacerbates toxicity PMID:27693355
- NFI1: overexpression, systematic mutation set, exacerbates toxicity PMID:27693355
- NMD5: overexpression, systematic mutation set, exacerbates toxicity PMID:27693355
- NUP42: overexpression, systematic mutation set, exacerbates toxicity PMID:27693355
- NUT1: null, homozygous diploid, systematic mutation set PMID:24360837
- PAL1: overexpression, systematic mutation set, exacerbates toxicity PMID:27693355
- PAP1: overexpression, systematic mutation set, exacerbates toxicity PMID:27693355
- PBP2: overexpression, systematic mutation set, exacerbates toxicity PMID:27693355
- PCL6: overexpression, systematic mutation set, exacerbates toxicity PMID:27693355
- PDE2 (3',5'-cyclic-nucleotide phosphodiesterase PDE2): overexpression, systematic mutation set, exacerbates toxicity PMID:27693355
- PDR5: null, classical genetics PMID:14622256
- PEP7: overexpression, systematic mutation set, exacerbates toxicity PMID:27693355
- PFU1: overexpression, systematic mutation set, exacerbates toxicity PMID:27693355
- PHD1: overexpression, systematic mutation set, exacerbates toxicity PMID:27693355
- PIN4: null, homozygous diploid, systematic mutation set PMID:24360837
- PPR1: overexpression, systematic mutation set, exacerbates toxicity PMID:27693355
- PPZ1: overexpression, systematic mutation set, exacerbates toxicity PMID:27693355
- PPZ2: overexpression, systematic mutation set, exacerbates toxicity PMID:27693355
- PRK1: overexpression, systematic mutation set, exacerbates toxicity PMID:27693355
- PSP1: overexpression, systematic mutation set, exacerbates toxicity PMID:27693355
- PTR2: null, homozygous diploid, systematic mutation set PMID:24360837
- RAP1: overexpression, systematic mutation set, exacerbates toxicity PMID:27693355
- RBS1: overexpression, systematic mutation set, exacerbates toxicity PMID:27693355
- RIM13: null, homozygous diploid, systematic mutation set PMID:24360837
- RIM20: null, homozygous diploid, systematic mutation set PMID:24360837
- RLM1 (Rlm1p): overexpression, systematic mutation set, exacerbates toxicity PMID:27693355
- ROY1: overexpression, systematic mutation set, exacerbates toxicity PMID:27693355
- RPH1: overexpression, systematic mutation set, exacerbates toxicity PMID:27693355
- RPN10: null, homozygous diploid, systematic mutation set PMID:24360837
- RPN4: overexpression, systematic mutation set, exacerbates toxicity PMID:27693355
- RSC3: overexpression, systematic mutation set, exacerbates toxicity PMID:27693355
- RSP5: overexpression, systematic mutation set, exacerbates toxicity PMID:27693355
- RUD3: null, homozygous diploid, systematic mutation set PMID:24360837
- SBA1: null, homozygous diploid, systematic mutation set PMID:24360837
- SCD5: overexpression, systematic mutation set, exacerbates toxicity PMID:27693355
- SED5: overexpression, systematic mutation set, exacerbates toxicity PMID:27693355
- SET4: overexpression, systematic mutation set, exacerbates toxicity PMID:27693355
- SFB3: overexpression, systematic mutation set, exacerbates toxicity PMID:27693355
- SFI1: overexpression, systematic mutation set, exacerbates toxicity PMID:27693355
- SGN1: overexpression, systematic mutation set, exacerbates toxicity PMID:27693355
- SGT1 (co-chaperone SGT1): null, heterozygous diploid, systematic mutation set PMID:24360837
- SHE9 (She9p): overexpression, systematic mutation set, exacerbates toxicity PMID:27693355
- SKG6: overexpression, systematic mutation set, exacerbates toxicity PMID:27693355
- SKN7: overexpression, systematic mutation set, exacerbates toxicity PMID:27693355
- SKP1: null, heterozygous diploid, systematic mutation set PMID:24360837
- SKP2: overexpression, systematic mutation set, exacerbates toxicity PMID:27693355
- SKS1: overexpression, systematic mutation set, exacerbates toxicity PMID:27693355
- SLF1: overexpression, systematic mutation set, exacerbates toxicity PMID:27693355
- SLG1: overexpression, systematic mutation set, exacerbates toxicity PMID:27693355
- SLI15: overexpression, systematic mutation set, exacerbates toxicity PMID:27693355
- SMF2: overexpression, systematic mutation set, exacerbates toxicity PMID:27693355
- SMP1: overexpression, systematic mutation set, exacerbates toxicity PMID:27693355
- SMY2: overexpression, systematic mutation set, exacerbates toxicity PMID:27693355
- SNF7: null, heterozygous diploid, systematic mutation set PMID:24360837
- SNO1: null, heterozygous diploid, systematic mutation set PMID:24360837; null, homozygous diploid, systematic mutation set PMID:24360837
- SNT1: overexpression, systematic mutation set, exacerbates toxicity PMID:27693355
- SPC110: overexpression, systematic mutation set, exacerbates toxicity PMID:27693355
- SPO77: overexpression, systematic mutation set, exacerbates toxicity PMID:27693355
- SPT21: overexpression, systematic mutation set, exacerbates toxicity PMID:27693355
- SPT23: overexpression, systematic mutation set, exacerbates toxicity PMID:27693355
- SQS1: overexpression, systematic mutation set, exacerbates toxicity PMID:27693355
- SRN2: null, homozygous diploid, systematic mutation set PMID:24360837
- SRS2: overexpression, systematic mutation set, exacerbates toxicity PMID:27693355
- SSD1: overexpression, systematic mutation set, exacerbates toxicity PMID:27693355
- SSK1: overexpression, systematic mutation set, exacerbates toxicity PMID:27693355
- SSN2: null, homozygous diploid, systematic mutation set PMID:24360837
- SSN3: null, homozygous diploid, systematic mutation set PMID:24360837
- SSN8: null, homozygous diploid, systematic mutation set PMID:24360837
- STE20 (mitogen-activated protein kinase kinase kinase kinase STE20): overexpression, systematic mutation set, exacerbates toxicity PMID:27693355
- STE4: overexpression, systematic mutation set, exacerbates toxicity PMID:27693355
- STI1: null, classical genetics PMID:14622256; null, heterozygous diploid, systematic mutation set PMID:24360837; null, homozygous diploid, systematic mutation set PMID:24360837
- STN1: overexpression, systematic mutation set, exacerbates toxicity PMID:27693355
- STP22: null, homozygous diploid, systematic mutation set PMID:24360837
- STP3: overexpression, systematic mutation set, exacerbates toxicity PMID:27693355
- STU2: overexpression, systematic mutation set, exacerbates toxicity PMID:27693355
- SUB1 (chromatin-binding transcription coactivator SUB1): overexpression, systematic mutation set, exacerbates toxicity PMID:27693355
- SUM1: overexpression, systematic mutation set, exacerbates toxicity PMID:27693355
- SUR1: overexpression, systematic mutation set, exacerbates toxicity PMID:27693355
- SUT1: overexpression, systematic mutation set, exacerbates toxicity PMID:27693355
- SWH1: overexpression, systematic mutation set, exacerbates toxicity PMID:27693355
- SWI5: overexpression, systematic mutation set, exacerbates toxicity PMID:27693355
- SYH1: overexpression, systematic mutation set, exacerbates toxicity PMID:27693355
- SYP1: overexpression, systematic mutation set, exacerbates toxicity PMID:27693355
- TBF1: overexpression, systematic mutation set, exacerbates toxicity PMID:27693355
- TCP1: overexpression, systematic mutation set, exacerbates toxicity PMID:27693355
- TDA11 (Tda11p): overexpression, systematic mutation set, exacerbates toxicity PMID:27693355
- TDA9: overexpression, systematic mutation set, exacerbates toxicity PMID:27693355
- THP2: null, homozygous diploid, systematic mutation set PMID:24360837
- TIF4632 (translation initiation factor eIF4G): overexpression, systematic mutation set, exacerbates toxicity PMID:27693355
- TIS11: overexpression, systematic mutation set, exacerbates toxicity PMID:27693355
- TOP1: overexpression, systematic mutation set, exacerbates toxicity PMID:27693355
- TPK2: overexpression, systematic mutation set, exacerbates toxicity PMID:27693355
- TPK3: overexpression, systematic mutation set, exacerbates toxicity PMID:27693355
- TRM44: overexpression, systematic mutation set, exacerbates toxicity PMID:27693355
- TRS130: overexpression, systematic mutation set, exacerbates toxicity PMID:27693355
- TUB2: overexpression, systematic mutation set, exacerbates toxicity PMID:27693355
- UBP12: overexpression, systematic mutation set, exacerbates toxicity PMID:27693355
- UBX7: overexpression, systematic mutation set, exacerbates toxicity PMID:27693355
- UCC1: overexpression, systematic mutation set, exacerbates toxicity PMID:27693355
- UFD4: overexpression, systematic mutation set, exacerbates toxicity PMID:27693355
- ULP1: overexpression, systematic mutation set, exacerbates toxicity PMID:27693355
- ULP2: overexpression, systematic mutation set, exacerbates toxicity PMID:27693355
- UPC2: overexpression, systematic mutation set, exacerbates toxicity PMID:27693355
- VHR1: overexpression, systematic mutation set, exacerbates toxicity PMID:27693355
- VHS1: overexpression, systematic mutation set, exacerbates toxicity PMID:27693355
- VHS2: overexpression, systematic mutation set, exacerbates toxicity PMID:27693355
- VIK1: overexpression, systematic mutation set, exacerbates toxicity PMID:27693355
- VOA1: null, homozygous diploid, systematic mutation set PMID:24360837
- VPS27: overexpression, systematic mutation set, exacerbates toxicity PMID:27693355
- VPS28: null, homozygous diploid, systematic mutation set PMID:24360837
- VPS501: null, heterozygous diploid, systematic mutation set PMID:24360837
- WHI3: null, homozygous diploid, systematic mutation set PMID:24360837
- WHI4: overexpression, systematic mutation set, exacerbates toxicity PMID:27693355
- WWM1: overexpression, systematic mutation set, exacerbates toxicity PMID:27693355
- YBL029W: overexpression, systematic mutation set, exacerbates toxicity PMID:27693355
- YCK1: overexpression, systematic mutation set, exacerbates toxicity PMID:27693355
- YDJ1 (type I HSP40 co-chaperone YDJ1): null, heterozygous diploid, systematic mutation set PMID:24360837
- YDR124W: overexpression, systematic mutation set, exacerbates toxicity PMID:27693355
- YDR290W: null, homozygous diploid, systematic mutation set PMID:24360837
- YDR327W: null, heterozygous diploid, systematic mutation set PMID:24360837
- YDR442W: null, homozygous diploid, systematic mutation set PMID:24360837
- YGR122W: null, homozygous diploid, systematic mutation set PMID:24360837
- YHR131C: overexpression, systematic mutation set, exacerbates toxicity PMID:27693355
- YOL050C: null, homozygous diploid, systematic mutation set PMID:24360837
- YOX1: overexpression, systematic mutation set, exacerbates toxicity PMID:27693355
- YPC1: overexpression, systematic mutation set, exacerbates toxicity PMID:27693355
- YTA7 (chromatin segregase YTA7): overexpression, systematic mutation set, exacerbates toxicity PMID:27693355
